# lateral habenular nucleus, left

Organism: Homo sapiens
Source: Harmonizome dataset Allen Brain Atlas Adult Human Brain Tissue Gene Expression Profiles
Set type: tissue
Association: gene-tissue associations by differential expression of gene across tissues
Measurement: gene expression by microarray

High expression (1639):
GLO1, HAND1, GLYAT, P2RY4, CYP3A4, UGT2B28, LOC440173, KRTAP5-4, MAJIN, SERPINE1, LOC284912, TMEM214, JCHAIN, TMPRSS2, PNPLA5, S100A9, DEFB123, UBA7, CASS4, KRTAP19-2, TBX5, GABRR3, EMSY, SLC22A20P, AMBP,
AFDN-DT, LOC100507530, CPN1, CSAG4, HASPIN, A2ML1, CLEC12A, CCR9, KANSL1-AS1, GPC6, GORASP1, CBLN2, CCDC163, CFAP97, LOC392196, ZNF740, HCCAT5, KLF14, OR5F1, RARG, LAT2, UBE2G2, R3HDML, GTPBP3, TNFSF14,
CSAG1, VNN2, LILRB2, ZSWIM5, CCR5, LGI4, OR51S1, M6PR, PATE3, OMD, NLRP9, DEFB130A, LMOD1, MAPT-AS1, IQCF2, SIRPD, TPTE2P1, OR10W1, CCDC62, MCAT, KCNQ1, ST8SIA4, GIGYF2, ZNF764, LINC00442,
THSD7A, IL4R, ZNF718, TSR1, TMTC1, CEACAM21, BICRA, GRXCR2, RTL9, FOXN2, ZNF705D, LOC340085, EME2, SELPLG, OLIG3, KRTAP5-8, AMD1, SP140L, NAALADL2, POPDC1, OR8G2P, EPB42, FOXR1, ASF1B, SPANXN2,
THAP8, OR10V1, ADAM32, FAN1, WFDC1, FAM157A, PCGF2, FOXN1, SEMG1, LGALS9B, OR2T34, LRIG1, CCL15, LRP1, LOC729222, DHX57, HLA-DQA1, RGS9BP, LOC727799, DNASE1, BHLHA15, SPC24, CYP26C1, FAM181A, PSKH2,
IL27, EGFR, DEFB129, OR2M2, SYK, OTC, VASN, PRSS58, GAB4, LILRA4, LRRC55, MORC4, HOXD9, MAS1L, ATP2C2, KLHL6, TMEM174, PTMS, CIRBP-AS1, PRELID2, TMPPE, GDF11, RNF222, LINC02877, NCR2,
TGFB1I1, SUSD3, PMP2, ACTRT1, CD19, LINC00602, LOC728100, LEF1-AS1, OR1J4, CELA3A, CAGE1, ESF1, SPACA3, ZNF485, PCSK2, BTBD18, GPX5, GSTA5, SIM2, IYD, KLK4, NCBP2, SLC27A1, FCRL2, GALR1,
PLAC8, GABBR1, PALD1, PRR5-ARHGAP8, NME8, ANKRD18A, KICS2, ARHGAP15, FAM217A, SEPHS1, MIXL1, FLT4, CWC15, PCDHA13, CRTAP, CAAP1, SLC22A11, RCAN1, ZNF790, GLTPD2, CYSLTR1, ANP32D, TOMM20L, OR8S1, CTSH,
C3orf38, ZNF613, ST13, PCDHB16, EMX2OS, NUDT6, ZNF137P, KRTAP11-1, LINC01548, CDH8, B3GNT8, C20orf141, SCIMP, ASPH, OSBPL11, SIGLEC5, NUDT12, PCSK4, OR8H2, CRNN, SOCS6, PLEKHA6, CSDE1, TIGD4, DYNLT2,
OR2M3, KIF23, MS4A6E, TBC1D27P, NR4A2, GEMIN5, ALX1, RASSF9, PARP4, GPR17, CCDC141, SPESP1, TPT1, CASP4, VPS8, ZNF616, MAGEA8, QTRT2, ZKSCAN3, OR5A1, EIF4EBP2, REXO1, PLCH1, FLJ21408, DHRS4-AS1,
CSF1R, LOC401131, SPX, TNFSF13B, PRODH2, LOC645752, CMTM2, TAS2R50, SH3BGRL, EAF2, RUNX2, IRF5, C14orf93, HEMK2, ZNF404, KRTAP22-1, F2RL1, LARP7, BAAT, NEBL, AXL, PADI4, ZNF396, PEX10, HMGCL,
S100A4, MSRB3, GUSBP1, MMP25, HLA-DPA1, OR6N1, ADAM33, STX11, PAQR5, RPL34-DT, ZBTB47, DCUN1D1, ADGRD2, P2RY8, CLEC7A, MIR1-1HG, RABEP1, CMKLR1, TAB2, ONECUT1, ALPI, JAK3, NLGN4X, LOC400590, ZNF705A,
ETV3, NPHS2, BICC1, RNF19B, MARF1, OR4N3P, ACSL5, GPR132, SOX13, MTTP, OR6K2, BLOC1S5, POMT2, NUCKS1, SPDYE2, CD74, ACE, RNASE2CP, CYP4B1, SLC25A5-AS1, CTTNBP2NL, IGSF5, FLJ45079, CCL16, VSTM4,
DBI, TRIM38, ROPN1, GPR84, SNAP23, ROCK1, POLR2M, RUFY3, CIMAP2, SNHG5, VAMP5, BLNK, TAF9B, CDH3, LOC644450, OR14C36, TYW1B, ZNF731P, FYB1, MAFA, ARHGAP45, TRIM10, PRKD1, IPMK, RHBDF2,
LCA5, CPAMD8, MROH7, HCG22, ZC4H2, SRGAP1, CSF2RA, LOC100129434, C1QBP, LRCH4, ETS1, OR2V2, INVS, OR8U9, ANPEP, NWD2, EP400P1, MYBPC1, RHOJ, BIRC2, CHST5, ANO2, PLA2G12A, TPSG1, RIOX1,
ARHGAP31, CASP14, TSGA13, TAS2R4, MS4A7, GLI3, AMIGO3, CARMN, ABCC9, DTNA, CBX5, FCGR2B, TAOK1, ACOX1, WDR43, LOC729141, APLNR, BMP2K, B3GNT5, OR3A1, PRM1, SAMD8, FGF14-AS2, PDCD1, ACACB,
MFRP, MS4A6A, AHCYL1, LOC642441, SLC18B1, GIPR, FGF10, XIRP2, MAGEA5P, ZHX1, MBD2, P2RY14, VCAN, TCHH, IGSF9, RASL12, SPANXB1, VAV3, ATXN7L2, SSUH2, SLC2A13, CEP135, LUM, PHYHD1, AK9,
FCGR2A, TLR3, AMOT, CYP4F11, POU4F1, TYROBP, KRTAP9-8, OR1I1, FKBP5, ZNF224, NSRP1, SRGN, CD86, ACRV1, MTRES1, FAM107A, CTAGE4, PMFBP1, IREB2, GJA10, ANTXR1, BUD13, HTR1B, NLRP1, ADAP2,
CLEC9A, CHMP4C, SSTR3, KPLCE, ZNF826P, HPD, GUCY2GP, TTK, OR2T1, DDX20, METTL4, RPL3L, HCST, RALYL, NGF, LAMA4, CCDC73, PFKFB4, GIMAP2, GJA4, OAS1, CCL25, PGBDF, TBX15, STYX,
SLC14A1, PSD2, PTPRC, PPP1R13L, HLA-DRB1, DDR2, OR5T3, ARRDC4, DEPDC4, DYTN, LINC00626, IGSF6, LAPTM5, ZNF81, CPB1, RPL23AP53, CCDC122, LDHAL6A, PRRX1, TMPRSS11E, ZNF624, LOC389607, FAM111A, CGB5, EEF1A1P12,
DNAI1, RAB13, MTAP, CTSS, SEL1L2, RMDN1, EVI2B, GBP7, SH2D2A, TOR1AIP1, B3GNT6, ZNF608, ZNF496, LOC344593, UCP3, PHC3, SEC14L4, HAVCR2, B3GAT1-DT, SLC17A3, ZNF707, NFKBIZ, IL6, OR6Q1, C8orf74,
ZNFX1, OR10H5, TMTC2, ABCC4, DUSP15, ATAD3C, TDRD3, EIF4EBP1, GLUD1, SMARCA4, MAPKAPK3, MYBPH, LST1, RAPH1, FER1L5, TASOR, SPRR4, TRIM29, C2orf66, NFKBIA, DOCK8, TREX1, DEFB104A, ASTL, GOLGA8IP,
MRRF, DIRC1, NTMT2, SH3BP2, TRIM5, CCDC13, FTSJ3, HIPK3, MTUS2, CIMIP5, APOA4, OR5M9, CD300A, CASC2, PRTG, WDPCP, ATXN3L, WDFY4, CNNM2, SMARCE1, HLA-DMA, CR1, UMAD1, ARL6IP6, ARHGAP42,
SLED1, CYBA, YBX2, RFX5, OR52E8, BAZ1A, HPSE2, CLDN6, GZMH, CD200R1, POPDC3, FGFBP2, ITGB4, LCE6A, SSTR5, TARP, TRIM64EP, ARHGAP12, C15orf40, LY86, APLN, ATPAF1, TEX101, INTS2, NUFIP2,
PIKFYVE, CLCN1, TFEC, CCDC15, CYP3A7, IFNL2, FCER2, ANAPC13, SHISA7, CLPX, KLK14, STKLD1, COL10A1, PRND, EPSTI1, LILRA1, NAA50, LENEP, HIGD1B, ASB9, GAN, CASP8, CLEC2B, ELOVL2, CCNG1,
GHRLOS, TFCP2L1, HMGB4, C20orf96, NKAP, PARD3B, KCNE2, PLEKHA7, MAP1S, UBXN4, LACTB, IL10RA, PPP1R8, SF3B4, SDHCP2, NBPF7P, USP41P, SLC22A6, ZEB1, UBOX5, OCLN, CREBRF, RAB3GAP1, MTIF3, H2AC20,
ADH1C, ITGA5, ITPRIPL2, LINC00029, CD4, GPR75, S100A3, KRTAP9-4, IFI16, ELFN2, FBXO42, TSLIG2, IRX5, GOLGA8J, GPR45, CES1, ATP4B, HLA-DQA2, KRTAP4-11, SERPINA1, B2M, CRYBG1, APOA5, IL10RB, C3,
USP53, WAS, PFKFB2, ERAP1, AHNAK, SCAF4, SPAM1, CEP104, LOC389834, RNASET2, RP2, TOP1P1, EIF5B, ABCG8, SPDYA, SSX5, NPHP3, IPO7, NOL8, ZAR1, TSKS, CDC14A, GNA13, MT1F, ZNF688,
C9orf152, IFNAR1, PLEKHA4, RBMS2, UBA3, ZBTB37, BLTP3B, CYTIP, RBM22, GOLIM4, ZNF425, TMC8, TMTC4, GRAMD1C, SRY, LOC643085, MYL2, TMEM38A, KRTAP3-2, SWT1, LINC00652, MB, XKRX, TLR2, NKAPP1,
PGRMC2, SKIL, MEIS3P1, CLIC6, CBFA2T2, MUSTN1, TFF1, NIBAN1, GBP4, MYSM1, PSMB10, SOS2, DISC1, DPT, HOXA7, LOC90246, DNAJB7, FGA, PABPC1, ITGB2, KRT32, QRFP, POLR1HASP, ZNF85, PKP1,
VWA7, MDFI, CISH, FNIP1, SREK1, CYBB, ZNF510, ATOH8, ZNF674, SP140, GXYLT1, SLFN12, MSR1, ZNF763, CDKAL1, LOC401913, FZD10, KIF20A, GNG8, MTURN, LRRFIP2, CHRM2, GBA3, TBC1D28, CPS1-IT1,
SLC17A8, LOC644794, PLCE1, PRUNE2, CYP2J2, GYG2, SMIM10, KRTAP9-2, DNAAF8, MRO, CLEC1A, ST13P18, RFX4, MGC16275, FLT1, RPA4, PRKG2, CCDC88A, NCKAP1L, ST13P1, FAM187B, GREB1L, LOC732272, STEEP1, DHX40,
SOCS4, MT1G, TMEM245, IL13RA1, LCN6, RBM17, NEDD1, IVL, MYH15, CBX4, IFT81, MAGEC1, TRHR, SLC22A7, STX8, IKZF1, TAPT1-AS1, TBATA, KIAA1328, MESP2, SPATS2L, PDIA3, RPL13A, DDI2, TRDN,
LINC02901, MACF1, STS, CREB3L2, LIMS1, ALPG, SCTR, PSMB11, ZNF646, ASF1A, CBX1, PYROXD2, TWF1, CHRNB3, KLHL5, ACBD5, TMEM171, RGS1, NMI, MYOG, PLSCR1, NDRG2, LRRC46, ADAM28, ZSWIM4,
SERPINE2, TMEM201, MAPK4, ZNF474, LINC01278, NUP43, ST13P2, ASB12, GALK2, JPX, SEMA3D, PCDHB13, LACTB2, ASB4, ANGEL1, MAPRE1, TRPT1, FUBP3, RERGL, OR10A4, ASPM, ACSBG2, CTNND1, COLEC12, SLAMF1,
TSGA10IP, RHO, CAVIN4, SLC2A5, LIX1L, SP100, OR52W1, AIF1, CENPL, GNL2, FCGR1BP, CRIM1, CETN3, RTBDN, PANX3, IWS1, CTRB1, GATA6, SCRN1, C19orf44, MTF1, LOC100289361, CPTP, ZCRB1, SEMG2,
PLAAT4, NAT1, LGR5, MFSD8, TTLL9, C4BPA, ZFP36L1, RAB29, CCNT1, SNX9, MRGPRG-AS1, ITIH6, GPHB5, NUDT19, TRPS1, MAFIP, PRR15L, ZNF157, BMP10, RNF20, TMEM134, ATP1A2, NUF2, PHAF1, VSTM2B,
ALCAM, GLIS2, KCNE4, S1PR2, CCDC9B, CPLX2, CAT, PAPOLA, C10orf62, FGF7P6, SLFN5, GJB7, PI16, ZNF138, EFEMP1, LOC728024, SMAD6, RHOQ, CASTOR1, UQCC5, ZNF570, DYNC1LI2, OSM, ALPP, SLC13A3,
GTF2H2B, TLCD2, STK40, DCDC2B, BROX, OR6C74, PPP1R27, LOC442113, HAND2, BCL2L13, CAPN2, TNXB, CD69, GABRR1, SLC38A6, CEBPA, STN1, HLA-F-AS1, CHRM4, CEP112, USP40, IFT70B, RHOQP3, CTBP1-DT, PTMA,
CD79A, POC5, C4A, GPR85, SLC5A10, COL25A1, PTPN11, HSPBAP1, MYL9, MT1L, XPR1, CD53, CSAG3, TMEM278, KRTAP1-3, OR2T6, DDX43, CLNS1A, KRTAP5-2, CCDC116, TMCO2, SLC22A13, SPDL1, MCCC2, F11R,
EOLA1-DT, OR7A10, WRN, CRHR2, SCARNA17, CMKLR2, HYPK, GNA12, LFNG, THADA, SYTL3, KIF6, ERBIN, APOL3, DNAH9, SLC25A30, USP8, KRTAP20-3, LOC646050, RNPC3, ZNF106, PES1, DERL2, HLA-DPB1, GBP6,
ITPRID2, SCML1, GADD45B, TEX2, KIAA1549, PLEKHG2, CXCL6, GNAO1, EGFL6, KCNMB2, TTLL5, CILP, TNP2, LAIR1, WNT16, WFDC10B, TPT1P9, GATA4, IRF2, RPP38-DT, FSCN2, KIAA0586, TIMM21, CTF1, ARFGEF2,
OR52R1, TTTY3B, SECTM1, RGMB, TNFRSF10B, USP9Y, GPER1, TLL2, FSTL3, VAV2, BIRC6, MBP, FBXO48, GPR179, PPP1R12B, MON1B, STXBP3, ENAH, EQTN, ANHX, PIRT, GPR174, FAM181B, FPGT, SLC7A1,
AGT, CRLF3, FGF7P3, PFKFB3, ANP32B, NOTCH2, NFATC1, NEK7, MACROD2, ITGB3BP, IFIT3, EXOC5, LGI2, NXT1, NAV2, CBL, ADAMTSL4, OR5V1, ZNF558, CXCR3, HCG18, FLJ30901, PTGIR, TAF1, DDX52,
KCNH8, SIGMAR1, LINC02249, TRAM2-AS1, PIWIL2, IFNA1, NHSL1, PHF21A, LIFR, OR8H3, LRP2, GPATCH11, MT1H, STX17-AS1, RGS10, BZW1, DAGLA, ATP8B3, TMEM86B, UBR5, ZC3H3, NWD1, ACOT13, DCAF4L2, ADAMTS9,
MT1M, GZMA, AMIGO2, GOT1L1, KIAA1143, TNS2, IFNGR1, LINC01002, SERPINF2, SLC14A2, ZSCAN5B, ITIH2, GAL3ST2, PLIN1, MCL1, KLK3, HPGDS, MIR3667HG, SLAMF7, IFT80, CNOT1, PSG7, PDPN, OR13C5, INPP5D,
CARD6, SLC46A1, DISP1, TLX2, HK2, GAPDHS, ATP13A4, NR1I3, PALLD, PCDH11X, CDKN2A, HLA-DRA, MAP3K19, FURIN, BRAP, LMO7DN, EIF5, SRP54, TCEANC2, NCBP3, LOC643441, FAM135B, FXYD4, LOC284072, CHRND,
LRRC32, TRAM1, CCDC102B, SYNE3, TRMO, STARD7, OGFRL1, DSCAML1, CLDN19, NDNF, PRB1, OPN4, KCNMB1, ZSWIM6, PRELP, TAAR2, LOC441454, STAT1, JAKMIP3, OR2M7, OPLAH, KMT2A, OVCH1, RIN3, LOC728673,
COX16, SLC25A53, RSRP1, NFXL1, KRTAP5-9, ATG14, ANO6, WWTR1, LPO, PLEKHG3, FGF21, SOWAHD, FAM9B, LOC730110, LENG9, DNAJB11, UBQLNL, IFI44, SPATA2L, ZNF326, ERAS, EZR, ANG, DERA, HMGXB3,
H2AC17, TMED7, SHTN1, CCL2, GJA1, RASGRP4, MAFF, ZNF675, CD163, CHRNA6, XRCC4, PWAR5, BEST4, TFF2, ASCL1, ACSS1, ID1, USP17L25, ZNF594, RBMY1A3P, GOLGA3, ZNF69, PTCD2, ATP5F1C, ADGRG5,
ONECUT2, CWC27, LINC01249, OPN1LW, ZNF582, ZC3H10, LILRP2, TNC, DDX3X, OVOS1P, MTREX, SIPA1L2, MYMK, RECQL, SWAP70, TNFSF13, HERPUD1, FAM186B, LOC100128843, LMAN1L, CLK1, HOXC4, FPR1, RP1L1, PPM1F,
CNTROB, ALKAL1, SMG1P5, ZFAND3, WDR25, OTUD6B, GJA9, DDX11L2, PLBD1, POFUT1, NCR1, FCGRT, MT1B, YBX3, PHF8, NOP14-AS1, ADIRF, ACADM, ONECUT3, PSG11, LRR1, TBX1, TRAK2, PRPF40A, HOMER2,
ZFP36, TMC5, MLEC, C10orf105, SMAD2, VEGFA, CALM2, CCT8L2, MOB1A, UCN3, PTTG1IP, EGLN3, APOBEC3F, LOC647030, OR2B11, VSIR, CLEC18B, ACTL10, TIMP3, CTR9, CRIPT, RRAS, FCGR1A, FOXD1, TRIM40,
TMEM168, USP38, FER, ZNF410, PTPMT1, CEP170P1, IRAK3, TAFA4, RBPJ, DCN, POU5F2, DDX3Y, MISP, KCNQ4, EFCAB11, LOC644083, EVI5, PLXDC2, ZNF580, RAB30, HIBCH, ANKRD42, GPSM2, HUNK, LRRC9,
HLA-G, ACP3, MXD3, TCP11L1, NAT16, PRDM5, ATRX, LRATD2, CFAP58, AGGF1, TBX2, BMP5, CHURC1, CPEB2, RASSF3, APBB1IP, NCKAP5, SERPINA3, C3orf70, GJA8, ANKRD37, CXCL12, TSPAN31, SLC6A9, DAB2,
PYY2, PTPN21, FZD9, ZCCHC7, CDKL3, UBE2E1, TIPE2, HERC2P2, MAP3K8, TNFRSF11B, CTNNA3, FAM90A27P, SLC7A7, RNF217, FLJ45482, FHIP2B, LOC100129455, DENND2D, LOC100131564, PADI6, HDGF, THOC6, SORCS2, ZNF271P, LOC100129034,
NBPF8, ZNF430, NCSTN, CCR7, LINC00608, EIF2D, DPY19L4, SLC25A18, AADACL3, AK3, GVINP1, CCDC191, PRKX, IFI30, TMF1, SAMD9, OLR1, NMRAL1, LOC100132306, SLC51B, KRT6C, LOC728470, EPM2A, CATSPERT, RSPH6A,
NDUFA7, LIPJ, MS4A4A, SAFB2, GPR37L1, CARINH, TCEAL8, ZEB2, NADK2, FKTN, GREM1, ZNF146, THBS1, FGF4, TBC1D8B, KRTAP23-1, DTX3L, IGKV1D-8, TRPM5, AQP2, ZNF280B, ATP6V0E2-AS1, COX4I2, ZNF295-AS1, PRM2,
PPP1R1A, SRSF5, ZMYM4, COPG2, C19orf38, FGF2, DCAF8L2, KATNAL2, KPNB1, ITGAM, ZBTB43, HSPB8, AURKC, NT5C2, CLDN23, CEP57L1, LOC729305, CDC73, TTLL2, PIGC, HBP1, FLJ44635, C6orf62, PTGR2, FAM234A,
PODN, KAT2B, SEMA3E, MRPL19, TRIM22, PSMD5, TRAF3IP3, CXCR5, ZNF860, HOXC5, GEN1, SLC22A23, BTNL8, HMBOX1, OLMALINC, EVX1, ALDH3A2, ANP32AP1, TCF7L2, WNT2B, AFF1, ADGRA3, KLHL1, SIX5, PPIL4,
ELF1, COXFA4L2, MAT2A, GPR4, GPR183, SPG11, EIF5AL1, SEC62, EXOC1, ZNF483, KRT78, LOC79999, ANP32BP1, EEF1A1P24, SLC43A3, CCDC66, RFNG, RTN4RL2, WDR75, TRIM34, CLPSL1, ERLIN2, ZFP3, CX3CR1, HLA-DMB,
C9orf163, PDK4, WDR31, RPS20, CDKN1A, HOXB7, TRIM15, HLA-B, ZC3HAV1L, SECISBP2L, MYLK2, TRIM56, BAGE4, FMNL2, ARHGAP19, IL15, BEST1, ITGAX, SERPINB9, KLHL41, ZNF765, BHMT2, FOXL1, ADRB3, RNF126,
CEBPZ, LOC100131294, XRCC5, EYA4, CTDP1, ITGA7, SLC7A2, SYNJ2BP, HMGB1P1, ZNF37A, BCL3, EDN1, NIPBL, CRNKL1, USP54, OPN1SW, PGM3, ACSS3, FAM225A, FAM216B, FBXL3, MFAP3L, ZNF16, ATP1B2, OR1D2,
HSPB9, NBPF10, TLR1, COL28A1, SMARCC1, CGB1, DEFB124, XAF1, OR5H1, TBC1D10C, MRE11, ANGPTL4, PCDHGA7, MNDA, SMIM22, CFB, TFDP1, DHRS4, PAIP2B, HMGN5, TCEA1, CYP20A1, LOC284648, CASZ1, ADRA2C,
OTULINL, NKX3-1, FBXL19, CHST6, FOXJ3, DRC8, RBL2, TMOD4, ENG, PGK2, DCST2, PROX2, MT1E, GTF2IRD2P1, BLZF1, KRTAP19-8, LGALS4, DIPK1A, TIMM50, FAM120A, DICER1-AS1, STRN, ADARB2, CLEC10A, LOC100288788,
IFITM2, FOXO4, ZNF92, IFI35, HOXB13, APIP, ZNF593, IFITM1, KCNJ2, FAM221A, ST6GALNAC2, ENTREP1, OR10A2, NAPSB
